Gene list: Ornithine
Species: Homo sapiens
Database: Harmonizome dataset HMDB Metabolites of Enzymes
Description: An alpha-amino acid that is pentanoic acid bearing two amino substituents at positions 2 and 5. (Chemical Entities of Biological Interest Ontology, CHEBI_18257)
Link: http://www.hmdb.ca/metabolites/HMDB00214
Set type: metabolite
Association: protein-metabolite associations by manual literature curation
Measurement: association by literature curation

Genes (19):
SLC7A2, GATM, ACY1, OAT, OAZ2, ARG2, OAZ3, ODC1, SLC7A1, ARG1, SLC25A15, SLC7A6, ALDH18A1, OTC, SLC7A3, OAZ1, SLC25A2, AZIN1, SLC7A4
